Set: Other CNS infection and poliomyelitis
Species: Homo sapiens
Database: Enrichr library PheWeb 2019
Set type: genes mapped to variants associated with a trait
Resource: http://pheweb.sph.umich.edu/

Genes (21):
- ANKS1B (ankyrin repeat and sterile alpha motif domain containing 1B)
- ARL17B (ARF like GTPase 17B)
- BCAS1 (brain enriched myelin associated protein 1)
- CYP24A1 (cytochrome P450 family 24 subfamily A member 1)
- DCC (DCC netrin 1 receptor)
- DENND4C (DENN domain containing 4C)
- GNAQ (G protein subunit alpha q)
- HDGFL1 (HDGF like 1)
- HS3ST4 (heparan sulfate-glucosamine 3-sulfotransferase 4)
- IL17A (interleukin 17A)
- ITGA4 (integrin subunit alpha 4)
- LRRC37A (leucine rich repeat containing 37A)
- MDGA1 (MAM domain containing glycosylphosphatidylinositol anchor 1)
- NBEA (neurobeachin)
- NRG3 (neuregulin 3)
- PKHD1 (PKHD1 ciliary IPT domain containing fibrocystin/polyductin)
- SATB2 (SATB homeobox 2)
- SMAD3 (SMAD family member 3)
- SORBS2 (sorbin and SH3 domain containing 2)
- URB2 (URB2 ribosome biogenesis homolog)
- ZFP69B (ZFP69 zinc finger protein B)
